Cell type: Megakaryocyte, Undefined
Species: Mus musculus
Database: CellMarker 2.0
Cell Ontology: CL:0000556
Tissue: Undefined
Condition: normal

Marker genes (16):
- Acp2 (acid phosphatase 2, lysosomal): reported as LAP; company (PMID )
- Bsg (basigin): reported as CD147; company (PMID )
- Cd109 (CD109 antigen): reported as GARP; company (PMID )
- Cd151 (CD151 antigen): company (PMID )
- Cd40lg (CD40 ligand): reported as CD154; company (PMID )
- CD42b: company (PMID )
- Cd9 (CD9 antigen): company (PMID )
- Cd93 (CD93 antigen): company (PMID )
- Cxcr4 (C-X-C motif chemokine receptor 4): company (PMID )
- Itga2b (integrin alpha 2b): reported as CD41; company (PMID )
- Itgav (integrin alpha V): reported as CD51; company (PMID )
- Itgb3 (integrin beta 3): reported as CD61; company (PMID )
- Kit (Kit proto-oncogene receptor tyrosine kinase): reported as CD117; company (PMID )
- Pecam1 (platelet/endothelial cell adhesion molecule 1): company (PMID )
- Selp (selectin, platelet): reported as CD62P; company (PMID )
- Slamf1 (signaling lymphocytic activation molecule family member 1): reported as CD150; company (PMID )
